microRNA set: regulation of endodermal cell fate specification (GO:0042663)
Species: Homo sapiens
Database: miEAA, GO Annotations indirect mature

microRNAs (16):
- hsa-miR-493-3p
- hsa-miR-371a-3p
- hsa-miR-1-3p
- hsa-miR-29a-5p
- hsa-miR-29a-3p
- hsa-miR-511-3p
- hsa-miR-9-5p
- hsa-miR-4704-3p
- hsa-miR-3177-5p
- hsa-miR-501-5p
- hsa-miR-31-5p
- hsa-miR-335-5p
- hsa-let-7c-3p
- hsa-miR-372-3p
- hsa-miR-152-3p
- hsa-miR-373-3p
